Phenotype: chronological lifespan: increased (astaxanthin)
Species: Saccharomyces cerevisiae S288C
Database: Saccharomyces Genome Database phenotype annotations
Parent terms: is a chronological lifespan: increased

Genes whose perturbation gives this phenotype (5):
- RAD1 (ssDNA endodeoxyribonuclease RAD1): null, classical genetics, Astaxanthin enhances chronological lifespan of DNA repair mutants PMID:33108581
- OGG1 (8-oxoguanine glycosylase OGG1): null, classical genetics, Astaxanthin enhances chronological lifespan of DNA repair mutants PMID:33108581
- RAD51 (recombinase RAD51): null, classical genetics, Astaxanthin enhances chronological lifespan of DNA repair mutants PMID:33108581
- APN2 (DNA-(apurinic or apyrimidinic site) lyase APN2): null, classical genetics, Astaxanthin enhances chronological lifespan of DNA repair mutants PMID:33108581
- APN1 (DNA-(apurinic or apyrimidinic site) lyase APN1): null, classical genetics, Astaxanthin enhances chronological lifespan of DNA repair mutants PMID:33108581
